Organism: Candida tropicalis MYA-3404
Source: Gene Ontology annotations
Aspect: cellular component
Evidence codes: IEA electronic annotation

Genes annotated directly (1):
- TIP120 (Tip120p): part of, IEA

Further genes annotated to more specific terms (1):
- CDC4

GO term: SCF ubiquitin ligase complex
A ubiquitin ligase complex in which a cullin from the Cul1 subfamily and a RING domain protein form the catalytic core; substrate specificity is conferred by a Skp1 adaptor and an F-box protein. SCF complexes are involved in targeting proteins for degradation by the proteasome. The best characterized complexes are those from yeast and mammals (with core subunits named Cdc53/Cul1, Rbx1/Hrt1/Roc1).
Identifier: GO:0019005
Synonyms: CDL1 complex; CRL1 complex; Cul1-RING ubiquitin ligase complex; cullin-RING ligase 1; SCF complex; Skp1/Cul1/F-box protein complex
Parent terms: is a cullin-RING ubiquitin ligase complex
Child terms with annotated genes: nuclear SCF ubiquitin ligase complex (1)
